Cell type: Endoderm cells, Blood
Species: Homo sapiens
Database: singleCellBase
Papers: Controlled modelling of Human epiblast and amnion development using stem cells | Functional in vivo and in vitro effects of 20q11.21 genetic aberrations on hPSC differentiation
Tissue: Blood

Markers, PMID 31511693 (4):
FOXA2, SOX17, CER1, CXCR4

Markers, PMID 33122739 (2):
- CP (ceruloplasmin)
- GSTA2 (glutathione S-transferase alpha 2)
